# positive regulation of tumor necrosis factor (ligand) superfamily member 11 production

Organism: Homo sapiens
Source: Gene Ontology annotations
Aspect: biological process
Evidence codes: IDA direct assay; ISS sequence or structural similarity

Any process that activates or increases the frequency, rate or extent of tumor necrosis factor (ligand) superfamily member 11 production.

Genes annotated directly (2):
- IFNG (interferon gamma): involved in, IDA PMID:16220542
- ADAM8 (ADAM metallopeptidase domain 8): involved in, ISS

Identifier: GO:2000309
Synonyms: positive regulation of RANKL production; positive regulation of TNFSF11 production
Parent terms: is a positive regulation of tumor necrosis factor superfamily cytokine production; is a regulation of tumor necrosis factor (ligand) superfamily member 11 production
Regulates: positively regulates tumor necrosis factor (ligand) superfamily member 11 production
